Organism: Homo sapiens
Source: miEAA, miRPathDB GO Biological process mature

microRNAs (7):
hsa-miR-125a-5p hsa-miR-126-3p hsa-miR-143-3p hsa-miR-184 hsa-miR-203a-3p hsa-miR-3678-5p hsa-miR-451a

microRNA set: carbohydrate transport
